new growing cell tip
Rattus norvegicus, Gene Ontology annotations

A cell tip that was newly formed at the last cell division, and that has started to grow after the cell has activated bipolar cell growth (i.e. in which new end take-off, NETO, has taken place). New end take-off is when monopolar cells initiate bipolar growth.

Identifier: GO:0035841
Synonyms: new cell tip after activation of bipolar cell growth; post-NETO new cell end; post-NETO new cell tip; post-new end take-off new cell tip
Parent terms: is a growing cell tip
Aspect: cellular component
Evidence codes: IEA electronic annotation; ISO sequence orthology

Genes annotated directly (2):
- Grm6 (glutamate metabotropic receptor 6): located in, IEA; ISO
- Trpm1 (transient receptor potential cation channel, subfamily M, member 1): located in, ISO
